# retinoic acid metabolic pathway

Organism: Rattus norvegicus
Source: Rat Genome Database Pathway Ontology annotations
Evidence codes: IMP mutant phenotype; ISO sequence orthology; TAS traceable author statement

The reactions involved in deriving retinoic acid (RA) from retinal and its further processing to more polar derivatives. Retinoic acid engages several retinoic acid receptors; its actions are important for neurological and immune system functions and for energy balance. Deregulation of proper RA activity has been associated with obesity and cancer.

Genes annotated directly (19):
- Aldh1a3 (aldehyde dehydrogenase 1 family, member A3): IMP PMID:21138835; ISO PMID:21621639
- Crabp2 (cellular retinoic acid binding protein 2): ISO PMID:21621639
- Rdh16 (retinol dehydrogenase 16): IMP PMID:21138835
- Aldh1a2 (aldehyde dehydrogenase 1 family, member A2): IMP PMID:21138835; TAS PMID:21621639
- Ttr (transthyretin): ISO PMID:21782034
- Crabp1 (cellular retinoic acid binding protein 1): ISO PMID:21621639
- Rdh7 (retinol dehydrogenase 7): TAS PMID:21621639
- Rdh10 (retinol dehydrogenase 10): IMP PMID:21138835; ISO PMID:21621639
- Rbp1 (retinol binding protein 1): ISO PMID:21621639
- Cyp26a1 (cytochrome P450, family 26, subfamily a, polypeptide 1): ISO PMID:21621639
- Aldh1a1 (aldehyde dehydrogenase 1 family, member A1): IMP PMID:21138835; TAS PMID:21621639
- Ces1d (carboxylesterase 1D): ISO PMID:21621639
- Stra6 (signaling receptor and transporter of retinol STRA6): ISO PMID:21621639; ISO PMID:21782034
- Cyp26b1 (cytochrome P450, family 26, subfamily b, polypeptide 1): IMP PMID:21138835; ISO PMID:21621639
- Rbp4 (retinol binding protein 4): ISO PMID:21621639; ISO PMID:21782034
- Cyp26c1 (cytochrome P450, family 26, subfamily C, polypeptide 1): ISO PMID:21621639
- Dhrs9 (dehydrogenase/reductase 9): IMP PMID:21138835; ISO PMID:21621639
- Fabp5 (fatty acid binding protein 5): ISO PMID:21621639
- Lrat (lecithin retinol acyltransferase): ISO PMID:21621639

Identifier: PW:0001004
Synonyms: RA metabolic pathway
Parent terms: is a retinoid metabolic pathway
